# OLIG3 (oligodendrocyte transcription factor 3)

Organism: Homo sapiens
Source: ChEA3 tissue library, adipose
Content: genes co-expressed with the factor in samples of this tissue

Co-expressed genes (299):
RP11-692E14.1, NPBWR2, KRT16P1, USP17L23, SPATA31E3P, ATP5PDP1, PRR20A, PRR20B, PRR20D, PRR20E, RP11-483E23.2, SLC32A1, CNN2P7, AC026369.1, PRNT, AC009310.1, TTLL8, GPR148, RP11-597K23.1, OR5D17P, KRT127P, KRTAP10-11, SRRM1P3, KLK15, RP11-6B19.3,
KRTAP10-10, DPYSL5, RP11-814E24.1, PRR20C, RP11-12A20.7, RP3-407E4.3, RP1-272E8.2, CACNG8, KRT90P, POM121L8P, MMD2, ORC6, MUC17, RP11-583F24.3, LPO, RASGEF1A, RP1L1, SUN5, ZAN, FOXI2, RP11-497J7.4, ZDHHC22, NLRP5, MUC12, SACK1C,
OR5P4P, MTCO1P25, AC092646.1, CACNA1B, USP17L17, JPH4, LRRC52, C10orf71, ACTL9, NXPH1, OTOG, C10orf53, COL2A1, KRT128P, GOLGA6L2, AC009299.4, ST8SIA2, OR7E161P, RP11-1023L17.2, FOXB1, CAPN13, GABRP, RP11-104H15.12, REXO1L1P, HTR3C,
EMX1, KCNJ9, LHFPL4, MUC4, PAX4, SULT2A1, FGD5P1, COL11A2P1, TREML2, AC130464.1, MUC6, MTCO3P4, OR9G9, MROH7, OR10P1, CYP2A13, KRT3, REXO1L6P, IGFN1, OR6D1P, RP11-989E6.11, VSX2, GOLGA6L6, ABC13-47488600E17.1, SLC22A8,
GRM4, MAB21L4, MAGEA13P, APOC2, SPATA31A1, SALL1P1, CALB1, SLC6A11, PPP2R2C, B3GALT5, PCSK5, PROM2, AC003958.6, CCDC33, AC105339.1, ALG3P1, TGM7, FAM180B, OR4D10, CPNE6, DNM1P34, VN1R33P, AC124944.4, RAX, RP11-404K5.2,
SLC29A4P2, RPL5P28, FAM221B, CTB-23I7.3, SRRM4, MTND6P14, GPR179, MED15P7, C13orf42, RP11-572H4.1, MPIG6B, C3P1, RP11-98J23.1, CABP2, PRSS27, KRT9, PCDH11Y, RP11-794P6.2, RD3, KIR3DP1, MOG, CT476828.21, CT476828.5, PLA2G2F, PLEKHD1,
ASCL1, TEX13B, KLK4, MUC2, LMX1B, OR5F1, CACNA1F, OR5BD1P, KNCN, TLCD3B, SPATA31B1P, LRRK1, AC110926.4, SPMAP2, AC069513.1, OR2H1, MUC3A, ERVW-2, GOLGA6L7, GSX1, AP005901.1, PTCHD1, PNMA5, OR2G1P, MTCO2P23,
RP11-24M17.5, PRR36, OR7E109P, PRAMEF18, KCNC1, OR10H5, PSG2, CASP14, KLK2, PRR30, KRT42P, TEKTL1, SLC22A11, DAO, KASH5, MTND5P23, U82695.5, MC2R, NOS1, SCGB3A2, GNG13, GOLGA6D, OR2L6P, POM121L6P, RP11-823P9.3,
HOXB1, MTCO3P43, HMGB1P39, NTRK1, ATP1A3, POU2AF1, STRC, LL0XNC01-16G2.1, MTATP6P3, U82671.8, SSX2, SCRT2, NBPF21P, BEGAIN, HOXB13, ZNF556, TMEM235, SLC12A3, EPHA8, GOLGA6L1, RP11-342M3.2, MTND4P5, RP11-554D14.1, DNM1P31, CATSPERG,
OTX1, COX6B2, SDK2, KRTAP10-13P, ATXN3, OR2J4P, HHLA1, USP17L11, HAP1, ITIH6, PAX2, CA5A, NCAN, HTR6, C19orf84, GFY, RP11-382D8.5, ANKRD60, CBX1P5, PGLYRP2, SPATA31A7, TP53TG3HP, CHRNA4, CYP2F1, KRTAP10-8,
MAS1, FOXP3, DNAJA1P4, ABHD12B, LRTM2, RP11-167P22.5, TUBB4A, SLC26A9, ADAMTSL3, RP11-240B13.2, GARIN5B, RSPH10B2, C2CD3, GNG4, PCDHA9, OR2M4, NGB, MAST1, DDX11L16, MTND4P8, OR7E15P, GRM2, CYP2A7P1, CRX, C16orf96,
TULP1, RP11-597A11.3, RTP5, CFAP54, CACNA1D, NIBAN3, HLA-V, RP11-146P2.1, ELOCP33, AQP6, RP11-75A9.1, OPN1MW, VRTN, RP11-797H7.1, GOLGA8G, DNAJB8, PCDH11X, SCN2B, CNGA2, WFDC1, ORC4, MORC4, KIAA1328, MFRP
